chloride:proton antiporter activity
Macaca mulatta, Gene Ontology annotations

Enables the transfer of a solute or solutes from one side of a membrane to the other according to the reaction: chloride(out) + proton(in) = chloride(in) + proton(out).

Identifier: GO:0062158
Parent terms: is a solute:inorganic anion antiporter activity; is a proton transmembrane transporter activity; is a chloride transmembrane transporter activity
Aspect: molecular function
Evidence codes: IBA biological aspect of ancestor; IEA electronic annotation

Genes annotated directly (2):
- CLCN3 (chloride voltage-gated channel 3): enables, IEA
- CLCN7 (chloride voltage-gated channel 7): enables, IBA; IEA
